Myeloid cell, Undefined
Mus musculus, CellMarker 2.0

Cell Ontology: CL:0000763
Papers: STARTRAC analyses of scRNAseq data from tumor models reveal T cell dynamics and therapeutic targets. The Journal of experimental medicine 2021 (PMID 33900375)
Tissue: Undefined
Condition: normal

Marker genes (2):
- Cd74 (CD74 antigen (invariant polypeptide of major histocompatibility complex, class II antigen-associated)): experiment (PMID 33900375)
- Lyz2 (lysozyme 2): experiment (PMID 33900375)
